GO term: regulation of protein metabolic process
Species: Mus musculus
Database: Gene Ontology annotations
Description: Any process that modulates the frequency, rate or extent of the chemical reactions and pathways involving a protein.
Identifier: GO:0051246
Synonyms: regulation of protein metabolism
Parent terms: is a regulation of macromolecule metabolic process; is a regulation of primary metabolic process
Regulates: regulates protein metabolic process
Child terms with annotated genes: regulation of translation (388); regulation of proteolysis (206); regulation of protein modification process (972); regulation of granulocyte macrophage colony-stimulating factor production (16); regulation of hepatocyte growth factor production (1); regulation of lymphotoxin A production (1); regulation of protein catabolic process (435); regulation of hemoglobin biosynthetic process (7); regulation of lipoprotein metabolic process (18); positive regulation of protein metabolic process (1017); negative regulation of protein metabolic process (737); regulation of angiotensin metabolic process (3); regulation of amyloid precursor protein catabolic process (50); regulation of glycoprotein metabolic process (50); regulation of protein maturation (70); regulation of amyloid fibril formation (16)
Aspect: biological process
Further genes annotated only to more specific terms: 1802
Evidence codes: IDA direct assay; IEA electronic annotation; IGI genetic interaction; IMP mutant phenotype; ISO sequence orthology

Genes annotated directly (17):
- Adig (adipogenin): acts upstream of or within, IMP (has input Lep) PMID:33691105
- Apoe (apolipoprotein E): involved in, IEA; ISO
- Cndp1 (carnosine dipeptidase 1): acts upstream of or within, IDA PMID:24891507; ISO PMID:24891507
- Cul4a (cullin 4A): acts upstream of or within, IMP PMID:19056892 | involved in, IEA
- Gba1 (glucosylceramidase beta 1): acts upstream of or within, IMP (occurs in midbrain; has input Sqstm1) PMID:23707074
- Ghrhr (growth hormone releasing hormone receptor): acts upstream of or within, IGI with Igf1 (regulates protein metabolic process) PMID:7510770
- Hpx (hemopexin): acts upstream of or within, IMP (regulates protein metabolic process) PMID:10572107
- Igf1 (insulin-like growth factor 1): acts upstream of or within, IGI with Ghrhr (regulates protein metabolic process) PMID:7510770
- Ldlr (low density lipoprotein receptor): involved in, IGI with UniProtKB:P02649 (has input UniProtKB:P02649; occurs in blood plasma; has input UniProtKB:P02649; occurs in cerebral cortex; has input UniProtKB:P02649) PMID:24412220; IEA; ISO
- Pdcd4 (programmed cell death 4): involved in, ISO
- Pm20d2 (peptidase M20 domain containing 2): acts upstream of or within, IDA PMID:24891507; ISO PMID:24891507 | involved in, IEA
- Senp2 (SUMO/sentrin specific peptidase 2): involved in, ISO
- Snx3 (sorting nexin 3): acts upstream of or within, IMP PMID:23416069 | involved in, IEA
- Ssh1 (slingshot protein phosphatase 1): acts upstream of or within, ISO PMID:19000834
- Trim71 (tripartite motif-containing 71): acts upstream of or within, IDA PMID:19898466
- Vps35 (VPS35 retromer complex component): involved in, IEA; ISO
- Wnt10b (WNT family member 10B): acts upstream of or within, IMP PMID:15728361; IMP (regulates protein metabolic process) PMID:19056892

Genes annotated directly: involved in, IEA (13):
Plxnb2, Pml, Trib1, Dnajc1, Cdk5rap1, Bank1, Tarbp2, Pink1, Snx12, Ppp1r15b, Ppp1r15a, Bak1, App
